# photoreceptor inner segment membrane

Organism: Xenopus laevis
Source: Gene Ontology annotations
Aspect: cellular component
Evidence codes: IDA direct assay

The membrane surrounding the inner segment of a vertebrate photoreceptor. The photoreceptor inner segment contains mitochondria, ribosomes and membranes where opsin molecules are assembled and passed to be part of the outer segment discs.

Genes annotated directly (1):
- atp1a3.L (ATPase, Na+/K+ transporting, alpha 3 polypeptide L homeolog): located in, IDA (part of retinal rod cell; part of plasma membrane) PMID:26373354

Identifier: GO:0060342
Parent terms: is a plasma membrane region; part of photoreceptor inner segment
